Gene list: macular degeneration
Species: Homo sapiens
Database: Enrichr library OMIM Expanded
Set type: genes associated with a disease
Resource: http://www.omim.org/downloads

Genes (95):
ADCY1, ADCY2, ADCY5, ADORA2A, ADRB2, AHR, AIP, AKAP13, APC, APOE, ARHGEF4, ARMS2, ARNT, AXIN2, BUB1, C2, C3, CAV1, CAV3, CCND1, CDK1, CDX2, CEBPA, CFB, CFH,
CGA, CNGB3, CREB1, CREBBP, CRHR1, CSNK2A1, CSNK2A2, CST3, CTBP1, CTNNB1, CX3CR1, CXCR2, DRD1, DRD2, EGFR, EP300, ERCC6, FBLN5, FOS, FUS, GIPC1, GNAI2, GNAQ, GNAS, GTF2B,
HDAC2, HMCN1, HMGA2, HNF1A, HNF1B, HNF4A, HSP90AA1, HTRA1, IGF1R, IQGAP1, JAK1, JAK2, KPNA2, LHB, LHCGR, MEN1, NCOR2, NFKB1, NHERF1, NR2F1, OPRD1, PIK3R1, PLAG1, POU2F1, PPARA,
PPP2CA, PRKACA, PTGIR, PTK2, PTPN13, PTPRK, PTPRU, RAX2, RELA, RGS18, RPGR, SMAD1, STAT3, TFAP2A, THRA, TLR3, TLR4, TSHB, TSHR, VIPR1
